Transcription factor: GATA4 (GATA binding protein 4)
Species: Homo sapiens
Database: ChEA3 tissue library, lung
Content: genes co-expressed with the factor in samples of this tissue

Co-expressed genes (300):
FOXL2, VAX2, GBX2, DHX37, LRPPRC, ADRA2C, CTPS1, HJURP, WT1, AURKB, CTD-2139B15.1, C19orf81, NOP2, TBX20, DDX12P, RP11-474G23.1, CDCA3, PTCD3, PITX3, MAP3K14, CDCA2, DAP3, RP11-49P4.7, HAPLN2, DDX27,
CALR3, OR10AE3P, WDR4, TROAP, AC005307.3, PUS7, MYBBP1A, AC145212.1, UNCX, FAM43B, CT62, AC006486.9, HOXD11, PUS1, FOXO1B, H2AC3P, PSMD1, SLC45A1, H2BC13, RP11-475E11.9, UFSP1, CTB-14A14.2, RP11-109L13.5, SACK1D, RCC1,
MCM10, GPHN, EXOSC3, RTEL1, KIF4B, ISL2, CCDC137, RAD51AP1, CTB-60B18.22, AJM1, AC006538.4, NKX2-5, DNAJC11, DBF4B, PPP6R3, RBM15, RFC5, WDR70, CKS1B, AF131216.1, BOLA2P1, USP39, ABCC11, IGF2BP1, IGHMBP2,
MELK, RP5-862P8.3, ZNRF2P3, CDC6, KHDC4, RPS6KB2, OR8B9P, ANKRD63, KLF2P3, NUAK2, RBM19, GARIN5A, NUP43, RP11-22B23.1, DDX31, HNRNPA2B1, B4GALNT1, RP11-977G19.10, UBE2S, PDSS1, RRM2, GAPDH, SYCP2L, IGF2BP3, DAMA-236L13.20,
ANAPC7, TGIF1, H2AC11, MECR, H2AC10P, ADGRF3, CHTF18, ATXN7L2, DDX46, TRAIP, H2BC7, FANCA, UBE2T, ZNF786, CIP2A, KCNK15, RRP7BP, TFAP2A, ACAD9, RAD54L, TICRR, WRAP53, CLTA, FANCG, TEKT4P2,
AC018712.2, VSIG8, H3C8, SMG5, RP11-96L14.8, TAF13, TCHH, MAGOHB, PMS2P1, UTP14A, FBF1, MYO19, AC004987.10, TEAD4, EMG1, ID3, ALG8, MMP17, CCDC142, HCG4P5, SART3, KREMEN2, SNRPA, SRSF2, DDN,
PAX3, HNRNPAB, PMS2P4, ABCB8, UBE2C, PPAN, KCTD13, H4C16, H2BC15, MRM1, MSH2, PMS2, ARHGEF39, TIGAR, RP11-77K12.1, TWNK, WDR62, CDX2, DNAAF19, NUP35, RFC3, RAD54B, CDCA8, MCIDAS, CROCCP2,
POLR1A, BUB1, ALX1, NUP88, RP11-53M11.5, CRH, NOM1, LDHB, REEP4, ERCC6L, RRP9, HSP90B1, ST7L, PARPBP, PDCD11, MTNR1A, RNGTT, BCL2L12, ELAC2, NOP58, RMND1, RP1-169K13.3, RIC8B, DIAPH3, LNP1,
TRIM37, KIFC1, HELLS, GRAMD1B, CCR10, PPAT, PRKDC, AC141586.5, H2BC4, NCAPG2, RPS21, THUMPD2, SNAP25, AL121578.7, HROB, TEDC1, RIPPLY2, SLC5A6, SUV39H2, POLQ, SRSF10, INCENP, PEX14, ZFP64, ENO3,
TAF15, MSH6, FBXO17, RP1-313L4.4, RP11-1021N1.1, GFM1, EZH2, FBXL21P, C1QBP, POLR2D, CSTF3, TRMT11, ZNF775, GSC, RP11-262H14.5, PFDN6, SHC1, RNF121, PKMYT1, H4C3, AURKA, POLR2A, OTP, BRME1, POLR1E,
RPTOR, IQGAP3, RBM39, IFT80, FOXD3, CLNS1A, CLN6, TFPI2, SLC25A13, NPM3, PHOSPHO2, NCAPH, TFAP2C, WDR3, MNAT1, NPLOC4, XXBAC-BPG246D15.9, ADCK5, SEMA4D, CCT4, VCP, SEMA3C, ORC1, FIGNL2, ZC3HC1,
ESX1, CHCHD3, GCFC2, TMEM217, C5orf34, HNRNPC, LHX2, GTPBP4, ZNF696, FBXO47, CCDC140, SRBD1, NDOR1, FAHD2A, H4C8, METTL1, C1QL4, DNAJA1, GRHPR, RP11-33B1.1, L3HYPDH, PHF20, RAD18, NANOGNBP3, TRPC4AP
